Organism: Homo sapiens
Source: Harmonizome dataset HMDB Metabolites of Enzymes
Set type: metabolite
Association: protein-metabolite associations by manual literature curation
Measurement: association by literature curation

Genes (34):
- APOA1 (apolipoprotein A1)
- APOA4 (apolipoprotein A4)
- APOA5 (apolipoprotein A5)
- APOB (apolipoprotein B)
- APOC3 (apolipoprotein C3)
- APOE (apolipoprotein E)
- CD36 (CD36 molecule (CD36 blood group))
- CEL (carboxyl ester lipase)
- CES1 (carboxylesterase 1)
- CETP (cholesteryl ester transfer protein)
- CPT1A (carnitine palmitoyltransferase 1A)
- CPT1B (carnitine palmitoyltransferase 1B)
- CPT2 (carnitine palmitoyltransferase 2)
- DGAT1 (diacylglycerol O-acyltransferase 1)
- DGAT2 (diacylglycerol O-acyltransferase 2)
- LIPA (lipase A, lysosomal acid type)
- LIPC (lipase C, hepatic type)
- LIPE (lipase E, hormone sensitive type)
- LIPF (lipase F, gastric type)
- LIPG (lipase G, endothelial type)
- LPL (lipoprotein lipase)
- MGLL (monoglyceride lipase)
- MOGAT1 (monoacylglycerol O-acyltransferase 1)
- MOGAT2 (monoacylglycerol O-acyltransferase 2)
- MOGAT3 (monoacylglycerol O-acyltransferase 3)
- MTTP (microsomal triglyceride transfer protein)
- P4HB (prolyl 4-hydroxylase subunit beta)
- PLB1 (phospholipase B1)
- PNLIP (pancreatic lipase)
- PNLIPRP1 (pancreatic lipase related protein 1)
- PNLIPRP2 (pancreatic lipase related protein 2 (gene/pseudogene))
- PNPLA3 (patatin like domain 3, 1-acylglycerol-3-phosphate O-acyltransferase)
- PNPLA4 (patatin like domain 4, phospholipase and triacylglycerol lipase)
- SLC27A1 (solute carrier family 27 member 1)

Gene set: TG(20:3n6/14:0/22:2(13Z,16Z))
Link: http://www.hmdb.ca/metabolites/HMDB53655
